Gene list: Estriol-17-glucuronide
Species: Homo sapiens
Database: Harmonizome dataset HMDB Metabolites of Enzymes
Link: http://www.hmdb.ca/metabolites/HMDB10333
Set type: metabolite
Association: protein-metabolite associations by manual literature curation
Measurement: association by literature curation

Genes (18):
GUSB UGT1A1 UGT1A10 UGT1A3 UGT1A4 UGT1A5 UGT1A6 UGT1A7 UGT1A8 UGT1A9 UGT2A1 UGT2A3 UGT2B11 UGT2B15 UGT2B17 UGT2B28 UGT2B4 UGT2B7
